# sertraline

Organism: Homo sapiens
Source: Harmonizome dataset GeneRIF Biological Term Annotations
Set type: biological term
Association: gene-biological term associations from literature-supported statements describing functions of genes
Measurement: association by literature curation

A member of the class of tetralins that is tetralin which is substituted at positions 1 and 4 by a methylamino and a 3,4-dichlorophenyl group, respectively (the S,S diastereoisomer). A selective serotonin-reuptake inhibitor (SSRI), it is administered orally as the hydrochloride salt as an antidepressant for the treatment of depression, obsessive-compulsive disorder, panic disorder and post-traumatic stress disorder. (Chemical Entities of Biological Interest Ontology, CHEBI_9123)

Genes (7):
DDIT4 DIO1 ACHE SLC36A1 SLC6A4 BCHE MTOR
